sodium ion transmembrane transporter activity
Xenopus laevis, Gene Ontology annotations

Enables the transfer of sodium ions (Na+) from one side of a membrane to the other.

Identifier: GO:0015081
Synonyms: sodium transporter activity
Parent terms: is a metal ion transmembrane transporter activity
Child terms with annotated genes: sodium channel activity (19); calcium:sodium antiporter activity (9); P-type sodium transporter activity (5); solute:sodium symporter activity (31); sodium:proton antiporter activity (10)
Aspect: molecular function
Evidence codes: IEA electronic annotation; ISS sequence or structural similarity

Genes annotated directly (4):
- scnn1a.L (sodium channel, non voltage gated 1 alpha subunit L homeolog): contributes to, ISS
- slc4a7.L (solute carrier family 4, sodium bicarbonate cotransporter, member 7 L homeolog): enables, IEA
- slc4a7.S (solute carrier family 4, sodium bicarbonate cotransporter, member 7 S homeolog): enables, IEA
- slc4a8.S (solute carrier family 4, sodium bicarbonate cotransporter, member 8 S homeolog): enables, IEA

Further genes annotated to more specific terms (73):
slc6a4.S, slc9a1.L, slc24a3.S, scn5a.L, slc6a1.S, slc13a2.L, atp1a1.L, slc4a4.L, slc13a5.L, slc6a6.L, asic1.L, scnn1b.L, scnn1a.S, slc9a5.L, atp12a.L, asic2.S, asic2.L, slc13a5.S, slc34a3.L, slc24a4.L, scn1a.S, slc8a2.S, scnn1g.S, slc13a4l.L, slc5a9.L,
slc6a12.L, slc34a2.S, slc8a3.S, asic1.S, slc9a7.S, slc9a4.S, slc34a2.L, slc6a1l.S, tpcn1.L, slc9a4.L, slc8a1.L, slc5a5.L, slc6a9.L, grik2.S, asic4.L, atp1a2.S, slc4a4.S, slc9a6.L, scnn1d.L, grin1.L, slc9a9.L, slc8a3.L, slc24a4.S, slc13a3.L, slc6a4.L,
slc38a7.L, slc6a2.S, atp1a2.L, slc8a2.L, slc5a8.L, slc20a2.L, slc6a3.S, slc6a5.S, slc13a4l.S, scnn1b.S, slc6a9.S, slc13a2.S, slc8a1.S, slc6a6.S, slc9a7.L, slc9a8.S, scnn1g.L, slc17a7.S, scn5a.S, slc9a1.S, slc60a2.S, atp1a1.S, asic4.S
